Organism: Homo sapiens
Source: ChEA3 tissue library, all tissues
Content: genes co-expressed with the factor in samples of this tissue

Co-expressed genes (300):
RP11-277E18.2, NANOG, ZFP42, ABHD12B, AK4, L1TD1, C13orf42, CRIPTO, RP11-240B13.2, PRDM14, NODAL, PHC1, TERF1, VSIG10, FGF4, USP44, POLR3G, NR6A1, MSH2, GDF3, DPPA2, UGP2, HHLA1, NPM1, RBPMS2,
ZNF729, MRS2, RP11-265D19.6, SLC7A3, SKIL, CNMD, NKX1-2, B3GNT7, POU5F1, CRIPTO3, DNMT3B, VRTN, SNRPN, ZSCAN10, DPPA4, IDH1, PDCL2, G3BP1, TRIML2, SINHCAF, SEPHS1, TRIM71, HMGB3, LDHB, PSAT1,
GET1P1, DNMT3L, CLDN6, LSM12, PAICS, PRDX1, SKA3, NUDT15, VN1R87P, ANKRD18CP, GPC4, HSP90AB1, HSPD1, TENT5B, CYP2S1, LIN28A, CDC123, XRCC5, LRRK1, EIF4E, ZFP57, CD24, DNAJA2, ZNF121, RASL11B,
TGIF1, VASH2, HELLS, ZNF732, USP28, RPL39L, SLC16A1, PRDX3, KPNA2, PSMB5, TIMCC, LIN28B, SLC25A5, TSR1, BAG4, CSE1L, CLN8, NLGN4X, GLDC, NLRP7, SALL4, VENTX, BCAT1, SEMA6A, AASS,
PSMD11, DCPH1, ZNF93, ANP32E, ATIC, RAN, BEND3, APELA, PMAIP1, RFC3, SET, GPR176, ORC1, H2AZ1, PODXL, ZNF281, HLA-DPB2, DNMT3A, NAE1, DCAF13, BNIP3P17, ARID3B, RRAS2, ANOS1, NLRP2,
TMEM167A, GMNN, MAK16, SSB, CXADR, CDC6, ZIC2, MTND1P19, GINS1, DCP2, MAD2L2, EPHA1, KLRG2, CFAP95, RCC2, APEX1, CDX4, SLC39A10, TET1, SUMO1, PARPBP, LOC102724560, NANOGP1, NASP, JADE1,
TEAD4, PDHB, JARID2, LARGE2, MCM3, LRRN1, VN1R51P, PHC1P1, SALL2, ESRP1, BZW1, HSPA8, MDN1, PSMA3, CHCHD4, GUCA1A, NUP54, AZIN1, CCNB1, PPAT, TFAM, ZNF649, ILF2, SCGB3A2, FOXD3,
AP1M2, ZWILCH, EIF2S3, VCY, VCY1B, EPHX3, CPSF3, NUP107, NANOGP2, PGAM1, NARS1, CCNC, AC022182.2, MAD2L1, SHPK, PAK1IP1, RP11-478C6.5, ACAT2, ZNF589, NOP16, NAA50, MTA3, GULP1, ADSL, STK26,
CCT8, NAA15, RUVBL1, HNRNPF, EIF4EP2, NDC1, PSMA2, SUPT16H, WDHD1, FZD7, DEPDC1B, UBE2G1, MIS18A, KCTD14, TARS1, ERCC6L, BUB1, LYPLA1, GLMN, HNRNPA2B1, PPP2R1B, SRP9, LIM2, UTF1, LARS1,
SPRY4, DESI2, PSMD14, BUB1B, RTP3, UBE2N, KLHDC7A, GABRB3, WDR43, HTR7, G3BP2, PFAS, GAL, PUS7, AC104304.4, CASP3, SRSF3, TEAD2, ABCE1, PSMB6, LRAT, GFPT2, TRIM59, FOXH1, NLN,
AGO1, CHEK2, MRPL39, GTF2E1, EEF1E1, UNG, SDAD1P2, RP11-307P22.1, ENAH, C18orf54, WWC2, HNRNPC, HMGB1, TTK, PIMREG, TRIAP1, BCCIP, GRID2, ADH5, IGF2BP1, MGST1, TMX1, SALL3, PAWR, CCT6A,
F11R, KRTCAP3, CCNG1, HNRNPA1, UTP20, PSAT1P1, TMEM41B, GGCT, PLK4, AIMP2, MTHFD2, SDHD, PSIP1, API5, ADAMTS19, TLK1, CDCA7L, DDIAS, FHIP1A, TCEAL8, METAP1, FRAS1, HYCC1, PHB1, BEND4

Transcription factor: NANOGP8 (Nanog homeobox retrogene P8)
